TGIF2 (TGFB induced factor homeobox 2) (part 1 of 2)
Homo sapiens, GTRD 20.06

Method: at least one ChIP-seq meta-cluster of the factor in the promoter, -1000 to +100 bp from the transcription start site

Bound genes (3538):
A2M, AAAS, AAGAB, AAMDC, AAR2, AARS1, AARS2, AATF, ABALON, ABAT, ABCA15P, ABCA17P, ABCA3, ABCA5, ABCB10, ABCB9, ABCD4, ABCE1, ABHD1, ABHD12, ABHD16A, ABI2, ABL2, ABR, AC002310.2,
AC004223.2, AC005280.1, AC005332.4, AC005696.1, AC006449.6, AC007250.1, AC007881.3, AC008543.5, AC008572.1, AC008686.1, AC009126.1, AC009133.2, AC009133.4, AC009163.7, AC010205.1, AC010327.5, AC010654.1, AC010913.1, AC010976.1, AC010997.3, AC011450.1, AC012306.2, AC012313.9, AC012615.1, AC013394.1,
AC013565.3, AC015802.4, AC015912.3, AC016257.1, AC016773.1, AC016831.1, AC017083.1, AC019131.1, AC020765.2, AC021594.2, AC025048.1, AC025766.1, AC026191.1, AC064801.1, AC068675.1, AC068724.1, AC073283.2, AC074032.1, AC074050.2, AC078846.1, AC079305.1, AC079305.3, AC080013.5, AC083900.1, AC084082.1,
AC084871.1, AC087239.1, AC087752.3, AC090360.1, AC090527.3, AC090607.5, AC090826.2, AC098934.4, AC100835.1, AC111182.1, AC114401.1, AC114956.1, AC117394.2, AC118553.1, AC124861.1, AC131235.3, AC132872.1, AC134043.2, AC134772.1, AC137590.2, AC137630.3, AC138932.5, AC142472.1, AC145207.7, AC145285.3,
AC233992.3, AC243585.2, AC245014.3, ACAD9, ACAP3, ACBD5, ACLY, ACO2, ACOT8, ACOX3, ACP1, ACP2, ACSL3, ACSL5, ACSS2, ACTL6B, ACTN4, ACTR6, ACVR1, ACVR2A, ACYP1, ACYP2, ADAP2, ADCK5, ADCY10,
ADGRA3, ADGRB3, ADGRG3, ADGRL1-AS1, ADH5, ADNP, ADPGK, ADPRS, ADRM1, AF213884.3, AFF4, AFF4-DT, AFG2A, AFMID, AGA, AGBL5, AGBL5-AS1, AGFG2, AGPAT3, AGPS, AGPS-DT, AGXT, AIDA, AIMP2, AIRIM,
AJ009632.2, AJUBA, AK3, AKAP1, AKAP1-DT, AKAP10, AKR1A1, AKR1C1, AKR1C3, AKR1D1, AL008718.2, AL023806.1, AL031432.3, AL031665.2, AL033528.2, AL034428.1, AL034548.1, AL035427.1, AL049780.2, AL080276.2, AL117332.1, AL118558.3, AL133410.1, AL136376.1, AL137802.2,
AL138831.2, AL139383.1, AL158152.2, AL158835.2, AL160291.1, AL160313.1, AL160408.2, AL161785.3, AL163953.1, AL353708.3, AL353771.1, AL354892.1, AL355297.2, AL355303.1, AL356488.2, AL356652.1, AL356740.3, AL358933.1, AL359878.1, AL360012.1, AL451085.1, AL627171.1, AL662844.4, AL691482.3, AL732314.6,
ALAS1, ALB, ALCAM, ALDH1A2, ALDH2, ALDH3A2, ALDH7A1, ALDOA, ALG1, ALG10, ALG10B, ALG14, ALG3, ALG5, ALG8, ALKBH2, ALKBH6, ALS2, ALYREF, AMBP, AMBRA1, AMD1, AMMECR1L, ANAPC1, ANAPC10,
ANAPC11, ANAPC16, ANAPC5, ANAPC7, ANGEL1, ANGEL2, ANKHD1, ANKLE2, ANKMY2, ANKRA2, ANKRD1, ANKRD11, ANKRD24, ANKRD26, ANKRD42, ANKRD42-DT, ANKZF1, ANLN, ANO7, ANO8, ANXA2, AOX1, AP000347.2, AP000769.2, AP001062.2,
AP001160.3, AP001269.4, AP001432.1, AP003068.1, AP1B1, AP1G1, AP3B2, AP3D1, AP3S1, AP3S2, AP4B1, AP5M1, AP5Z1, APBB2, APEX1, API5, APOB, APOC3, APOL2, ARF3, ARF4, ARFGEF2, ARFIP2, ARFRP1, ARHGAP12,
ARHGAP24, ARHGAP33, ARHGDIA, ARHGEF12, ARHGEF17-AS1, ARHGEF18, ARHGEF2, ARHGEF2-AS1, ARID1A, ARIH1, ARK2N, ARL14EP, ARL15, ARL4A, ARL6IP1, ARL6IP5, ARL8B, ARMC1, ARMC5, ARMC6, ARPC5L, ARRDC4, ARSG, ARV1, ASB1,
ASB6, ASB8, ASCC1, ASF1B, ASPHD1, ASPM, ATAD2, ATAD3B, ATAD5, ATE1, ATF1, ATF2, ATF3, ATF4, ATF6, ATF6-DT, ATF7IP2, ATG12, ATG14, ATG3, ATG4B, ATG9A, ATIC, ATMIN, ATOSA,
ATOSB, ATP13A1, ATP13A4, ATP1B3, ATP2A2, ATP2B4, ATP5F1E, ATP5MC1, ATP5MF, ATP5MF-PTCD1, ATP5MJ, ATP5MK, ATP5PF, ATP6V0D1, ATP6V0D1-DT, ATP6V0E1, ATP6V1B2, ATP6V1D, ATP6V1G1, ATP6V1H, ATPAF2, ATR, ATRN, ATXN1L, ATXN2L,
AUNIP, AURKA, AURKAIP1, AURKB, AXDND1, AXIN2, B2M, BABAM2, BACE1, BAHCC1, BAIAP2, BAIAP3, BANF1, BARD1, BARHL1, BAX, BAZ2A, BBOX1, BCAT1, BCKDHA, BCL7C, BCL9L, BCLAF1, BDP1, BECN1,
BEND6, BFAR, BFSP1, BICDL1, BICRAL, BIN3, BIRC5, BIRC6, BIVM, BLM, BLOC1S6, BMS1, BMS1P4, BMS1P4-AGAP5, BNIP1, BOP1, BORA, BORCS5, BORCS7, BORCS8, BPHL, BPNT1, BPTF, BRCA1, BRCA2,
BRD10, BRD8, BRD9, BRF2, BRME1, BROX, BTAF1, BUB1, BUB1B, BUD13, BUD13-DT, BZW2, C11orf24, C12orf76, C16orf46, C17orf75, C18orf54, C19orf47, C19orf53, C19orf73, C1D, C1orf50, C1QBP, C2, C20orf204,
C22orf46P, C2CD4A, C2orf69, C3, C3orf38, C4BPB, C4orf33, C5orf34, C5orf63, C6orf89, C8orf33, C9orf78, CAAP1, CAB39, CABIN1, CABLES1, CACTIN, CAD, CADM1, CALCOCO1, CALCOCO2, CALM1, CALM2, CAMTA1, CAP2,
CARD10, CARF, CARHSP1, CARHSP1-DT, CASKIN2, CASP10, CASP8, CAT, CATSPERD, CATSPERG, CBFA2T2, CBFB, CC2D1A, CC2D1B, CCAR2, CCDC102B, CCDC107, CCDC121, CCDC122, CCDC125, CCDC126, CCDC137, CCDC146, CCDC15, CCDC150,
CCDC174, CCDC18, CCDC191, CCDC30, CCDC40, CCDC57, CCDC59, CCDC66, CCDC77, CCDC86, CCDC88A, CCDC92B, CCDC97, CCHCR1, CCL20, CCN2, CCNA2, CCNB1, CCNB2, CCNC, CCND1, CCND3, CCNDBP1, CCNE2, CCNL1,
CCNT1, CCSER2, CCT4, CCT7, CCT8, CD101-AS1, CD27-AS1, CD37, CD68, CD8A, CDC14A, CDC16, CDC20, CDC20-DT, CDC25A, CDC25B, CDC25C, CDC27, CDC42, CDC42EP1, CDC42SE1, CDC50A, CDC6, CDC73, CDCA2,
CDCA5, CDCA7, CDCA8, CDIN1, CDIP1, CDK1, CDK12, CDK4, CDK5RAP1, CDK6, CDK6-AS1, CDK7, CDKAL1, CDKL3, CDKN1A, CDKN2AIP, CDKN2C, CDKN2D, CDR2, CDR2-DT, CEBPA, CEBPA-DT, CEBPB-AS1, CEBPZ, CELSR1,
CENPA, CENPF, CENPM, CENPO, CENPP, CENPQ, CENPS, CENPS-CORT, CENPT, CENPU, CENPW, CEP128, CEP135, CEP152, CEP170, CEP295, CEP43, CEP44, CEP55, CEP57L1, CERK, CERS2, CERS6, CES2, CFAP119,
CFAP184, CFAP20, CFAP210, CFAP410, CFAP52, CFAP57, CFAP61, CFAP65-AS1, CFAP96, CFLAR, CGGBP1, CHCHD7, CHD2, CHD9, CHDH, CHEK1, CHFR, CHILL1, CHMP7, CHPT1, CHRAC1, CHRNB2, CHST15, CHTF18, CHTF8,
CHTOP, CIAO2B, CIDECP1, CILK1, CIMIP5, CISD1, CITED2, CKAP2L, CKAP5, CKMT2-AS1, CKS1B, CKS2, CLASP1, CLCN7, CLEC16A, CLHC1, CLIC1, CLIC4, CLIP1, CLK1, CLK2, CLK3, CLN8, CLN8-AS1, CLP1,
CLPTM1L, CLSPN, CLTB, CLUH, CLUHP3, CMTM8, CMTR2, CNBD2, CNIH2, CNIH3, CNIH4, CNKSR3, CNOT6, CNOT7, CNPPD1, CNPY4, CNTD1, CNTRL, COA3, COA5, COA7, COASY, COG4, COIL, COL27A1,
COMMD1, COMMD2, COMMD3, COMMD4, COMMD6, COMMD9, COMTD1, COPB1, COPE, COPS2, COPS5, COPS6, COPS7B, COPS8, COPS8-DT, COPS9, COQ5, CORO7, CORO7-PAM16, COX10, COX10-DT, COX14, COX16, COX17, COX4I1,
CPD, CPEB4, CPLX2, CPN2, CPQ, CPSF1, CRBN, CREBL2, CREBRF, CREBZF, CRELD1, CRIPT, CRKL, CRLS1, CRNKL1, CROCCP2, CRTC3-AS1, CRY2, CRYBB2P1, CSNK1D, CSNK2A1, CSNK2B, CSPP1, CSTF1, CSTPP1,
CTDNEP1, CTIF, CTNNB1, CTNNBL1, CTNND1, CTR9, CTSA, CTSB, CTSH, CTU2, CTXN2, CUEDC1, CUL4A, CUTA, CUX1, CWC25, CWC27, CYB561D2, CYB5D1, CYB5D2, CYB5R4, CYBA, CYC1, CYCS, CYLD,
CYLD-AS1, CYREN, DANCR, DAXX, DBF4B, DBNL, DCAF11, DCAF16, DCAF4, DCAF6, DCDC1, DCDC2, DCLRE1B, DCLRE1C, DCP1A, DCTN3, DCUN1D4, DCXR, DCXR-DT, DDB1, DDIAS, DDIT3, DDIT4, DDX1, DDX18,
DDX19A, DDX19A-DT, DDX19B, DDX21, DDX25, DDX27, DDX31, DDX41, DDX46, DDX49, DDX51, DDX55, DECR2, DEF6, DENR, DEPDC1, DGAT1, DGCR8, DGKG, DGLUCY, DGUOK, DHDDS, DHODH, DHRS1, DHRS2,
DHTKD1, DHX33, DHX37, DHX40, DIABLO, DIAPH1, DIAPH3, DIDO1, DIMT1, DLEU2, DLGAP4, DLGAP4-AS1, DLGAP5, DLL1, DLX6, DMAP1, DMXL1, DNA2, DNAAF10, DNAAF19, DNAAF4, DNAAF4-CCPG1, DNAAF5, DNAH14, DNAI1,
DNAI7, DNAJB2, DNAJC11, DNAJC2, DNAJC24, DNAJC25, DNAJC25-GNG10, DNAJC3, DNAJC3-DT, DNAJC9, DNAJC9-AS1, DNLZ, DNM1L, DNMT3A, DNTTIP1, DNTTIP2, DOP1A, DOT1L, DPH1, DPM1, DPP3, DPP8, DPY19L4, DPY30, DR1,
DRC3, DRC4, DRG2, DSCR9, DSN1, DST, DSTN, DSTYK, DTD2, DTYMK, DUS1L, DUS2, DUSP10, DUSP28, DUT, DUT-AS1, DVL2, DYNC1I2, DYNC2LI1, DYNLL1, DYNLT2, DYRK3, DZANK1, E2F1, E2F3,
E4F1, EAF2, EBAG9, EBLN3P, EBNA1BP2, ECD, ECE2, EDC3, EDC4, EDRF1, EDRF1-DT, EEF1A1P23, EEF1B2, EEF2, EEF2K, EEFSEC, EEIG1, EFCAB11, EFCAB7, EFNA1, EFTUD2, EHD1, EIF1AD, EIF2AK3, EIF2AK3-DT,
EIF2B1, EIF2B2, EIF2B3, EIF2B5, EIF2D, EIF2S1, EIF3A, EIF3G, EIF3H, EIF3I, EIF4A1, EIF4A2, EIF4E2, EIF4G2, EIF5A2, EIPR1, ELAC2, ELF2, ELF3, ELK4, ELP2, ELP5, EMC1-AS1, EMC3, EMC4,
EMC7, EMC8, EME1, EME2, ENC1, ENKD1, ENO1, ENPP3, ENSG00000064489, ENSG00000100101, ENSG00000115239, ENSG00000116957, ENSG00000120709, ENSG00000124593, ENSG00000130703, ENSG00000139323, ENSG00000140650, ENSG00000144455, ENSG00000156273, ENSG00000158169, ENSG00000164053, ENSG00000167774, ENSG00000167807, ENSG00000174840, ENSG00000176124,
ENSG00000176700, ENSG00000178636, ENSG00000180385, ENSG00000182057, ENSG00000186301, ENSG00000188002, ENSG00000196096, ENSG00000196295, ENSG00000196605, ENSG00000196951, ENSG00000197912, ENSG00000198211, ENSG00000203546, ENSG00000213160, ENSG00000213204, ENSG00000213297, ENSG00000214439, ENSG00000214826, ENSG00000215067, ENSG00000215154, ENSG00000215464, ENSG00000215483, ENSG00000220804, ENSG00000223398, ENSG00000223635,
ENSG00000223745, ENSG00000223791, ENSG00000223797, ENSG00000224032, ENSG00000224157, ENSG00000224358, ENSG00000225138, ENSG00000225442, ENSG00000225511, ENSG00000226864, ENSG00000227036, ENSG00000227540, ENSG00000227589, ENSG00000227671, ENSG00000227959, ENSG00000228201, ENSG00000228265, ENSG00000228274, ENSG00000228288, ENSG00000228327, ENSG00000228624, ENSG00000228801, ENSG00000228816, ENSG00000228903, ENSG00000229766,
ENSG00000230647, ENSG00000230658, ENSG00000230695, ENSG00000230952, ENSG00000231304, ENSG00000231770, ENSG00000233255, ENSG00000233396, ENSG00000233797, ENSG00000233825, ENSG00000234350, ENSG00000234509, ENSG00000234678, ENSG00000235354, ENSG00000236352, ENSG00000236514, ENSG00000236617, ENSG00000237436, ENSG00000237601, ENSG00000237854, ENSG00000239969, ENSG00000242198, ENSG00000242337, ENSG00000243024, ENSG00000244255,
ENSG00000244879, ENSG00000245059, ENSG00000245322, ENSG00000246334, ENSG00000247199, ENSG00000247324, ENSG00000248101, ENSG00000248275, ENSG00000248925, ENSG00000249540, ENSG00000249740, ENSG00000250222, ENSG00000250299, ENSG00000250362, ENSG00000250938, ENSG00000251131, ENSG00000253172, ENSG00000253603, ENSG00000254678, ENSG00000254779, ENSG00000254929, ENSG00000255104, ENSG00000255182, ENSG00000255198, ENSG00000255508,
ENSG00000255513, ENSG00000255517, ENSG00000255921, ENSG00000255992, ENSG00000256028, ENSG00000256073, ENSG00000256206, ENSG00000256377, ENSG00000256566, ENSG00000256632, ENSG00000256861, ENSG00000256966, ENSG00000257135, ENSG00000257155, ENSG00000257355, ENSG00000257489, ENSG00000257808, ENSG00000257878, ENSG00000258186, ENSG00000258384, ENSG00000258457, ENSG00000258465, ENSG00000258568, ENSG00000258924, ENSG00000258957,
ENSG00000259053, ENSG00000259080, ENSG00000259088, ENSG00000259132, ENSG00000259235, ENSG00000259467, ENSG00000259498, ENSG00000259522, ENSG00000259843, ENSG00000259910, ENSG00000259943, ENSG00000260156, ENSG00000260170, ENSG00000260213, ENSG00000260233, ENSG00000260274, ENSG00000260285, ENSG00000260342, ENSG00000260352, ENSG00000260498, ENSG00000260669, ENSG00000260729, ENSG00000260735, ENSG00000260778, ENSG00000260874,
ENSG00000260927, ENSG00000261067, ENSG00000261071, ENSG00000261423, ENSG00000261459, ENSG00000261553, ENSG00000261717, ENSG00000261884, ENSG00000262099, ENSG00000263020, ENSG00000263063, ENSG00000263307, ENSG00000263809, ENSG00000263884, ENSG00000264772, ENSG00000267001, ENSG00000267140, ENSG00000267340, ENSG00000267422, ENSG00000267852, ENSG00000268750, ENSG00000268858, ENSG00000269107, ENSG00000269590, ENSG00000269646,
ENSG00000270299, ENSG00000270316, ENSG00000271040, ENSG00000271853, ENSG00000271991, ENSG00000272104, ENSG00000272146, ENSG00000272162, ENSG00000272172, ENSG00000272556, ENSG00000272657, ENSG00000272677, ENSG00000272721, ENSG00000272752, ENSG00000272822, ENSG00000272869, ENSG00000272888, ENSG00000272933, ENSG00000272980, ENSG00000273047, ENSG00000273154, ENSG00000273259, ENSG00000273269, ENSG00000273654, ENSG00000273734,
ENSG00000274605, ENSG00000274760, ENSG00000275198, ENSG00000276089, ENSG00000276302, ENSG00000276470, ENSG00000277108, ENSG00000277602, ENSG00000278050, ENSG00000278144, ENSG00000279140, ENSG00000279212, ENSG00000279283, ENSG00000279306, ENSG00000279322, ENSG00000279446, ENSG00000279613, ENSG00000279663, ENSG00000279859, ENSG00000279901, ENSG00000280046, ENSG00000280331, ENSG00000280607, ENSG00000280671, ENSG00000280717,
ENSG00000280987, ENSG00000281010, ENSG00000281126, ENSG00000281311, ENSG00000282381, ENSG00000282827, ENSG00000282836, ENSG00000282870, ENSG00000283201, ENSG00000283352, ENSG00000283580, ENSG00000283590, ENSG00000283635, ENTPD1-AS1, ENTPD8, ENTR1, EOLA2, EOLA2-DT, EP400P1, EPB41L4B, EPCIP-AS1, EPG5, EPHB4, EPHX1, EPM2A,
EPM2AIP1, EPS15-AS1, ERAL1, ERBB2, ERCC6L2, ERCC6L2-AS1, ERI1, ERICH1, ERLEC1, ERLIN1, ERLIN2, ERMARD, ERMP1, ERN1, ERVK3-1, ESCO1, ESCO2, ESF1, ESPL1, ESPNL, ESYT1, ESYT3, ETFRF1, ETHE1, ETS2,
ETV4, EVI5, EXD2, EXD3, EXO1, EXOC2, EXOC3L1, EXOC3L4, EXOC5, EXOSC3, EXOSC5, EXOSC6, EXOSC8, EXOSC9, EXTL1, F2, F5, F7, FAAH, FABP1, FABP5P3, FADS2, FAF1, FAHD1, FAM107B,
FAM120B, FAM13A, FAM149B1, FAM187A, FAM204A, FAM20A, FAM219A, FAM21EP, FAM222A, FAM222B, FAM228B, FAM229B, FAM234A, FAM241A, FAM3C, FAM43A, FAM86B3P, FAM8A1, FAN1, FANCB, FANCD2, FANCI, FANCL, FANCM, FARS2,
FARSB, FASN, FASTKD1, FASTKD2, FASTKD5, FAT1, FAU, FBF1, FBN3, FBXL12, FBXL17, FBXL20, FBXL5, FBXL9P, FBXO11, FBXO22, FBXO25, FBXO28, FBXO31, FBXO34, FBXO34-AS1, FBXO38, FBXO43, FBXO45, FBXO5,
FBXO8, FBXW8, FBXW9, FDX2, FEN1, FERRY3, FH, FHL1P1, FIGN, FILIP1L, FIRRE, FIS1, FKBP15, FKBP3, FLJ33534, FLVCR1, FLVCR1-DT, FMNL3, FMO5, FN1, FN3KRP, FNDC3B, FNTA, FNTB, FOSL2,
FOXJ3, FOXM1, FOXN3, FOXN3-AS1, FOXP4, FOXP4-AS1, FOXQ1, FRAT1, FRAT2, FRG1, FRG1-DT, FRG1HP, FRS2, FRS3, FSD1, FSIP1, FTL, FUS, FUT5, G3BP1, G6PC3, GABARAP, GABPA, GABPB1, GADD45A,
GADD45B, GAK, GALK2, GALNT2, GANAB, GARS1, GATAD2A, GATC, GBA1, GCAT, GCC2-AS1, GCFC2, GCLC, GCLM, GCN1, GDF15, GEMIN6, GEMIN7, GEN1, GFI1B, GFM1, GFM2, GGA2, GGT7, GID4,
GID8, GINM1, GINS1, GINS2, GINS4, GLB1L, GLOD4, GLRA1, GLRX5, GLS2, GLT8D2, GLUD1, GLUD1P3, GMCL1, GMDS, GMDS-DT, GMEB2, GNG4, GNL1, GNL3, GNMT, GNPNAT1, GNPTG, GNRHR2, GOLGA4-AS1,
GOLGA7B, GOLGA7B-DT, GOLT1B, GON7, GOPC, GOSR1, GOT2, GPAA1, GPALPP1, GPANK1, GPATCH11, GPATCH3, GPATCH4, GPBP1, GPBP1L1, GPCPD1, GPN1, GPN3, GPR137C, GPR158, GPRC5C, GPSM3, GPT2, GPX1, GPX2,
GRB2, GRB7, GREB1, GRHPR, GRIA2, GRM1, GRM2, GRN, GRWD1, GSDMD, GSPT1, GSR, GSTCD, GSTK1, GTF2A1, GTF2A1-AS1, GTF2B, GTF2H3, GTF2IRD1P1, GTF3C3, GTF3C4, GTF3C5, GTPBP3, GTPBP4, GTSE1,
GTSE1-DT, GUCD1, GUF1, GUK1, GUSB, GUSBP11, GZF1, H1-10, H1-2, H1-4, H2AC17, H2AZ1, H2BC17, H2BC5, H3-3B, H3C12, H4C16, H4C2, H4C4, H4C5, H4C8, HACL2, HADH, HADHA, HADHB,
HAGH, HAL, HAPSTR1, HARS1, HARS2, HAUS2, HAUS3, HAUS5, HAUS5-DT, HBP1, HCFC2, HCG15, HCG20, HCG27, HCG9, HDAC2, HDAC4, HDAC4-AS1, HDAC5, HEATR3, HEATR5A, HEATR5A-DT, HEATR5B, HECTD3, HEG1,
HELB, HELZ, HEMK1, HEMK2, HERC1, HERC3, HERPUD1, HES1, HEXA, HEXA-AS1, HEXIM1, HEXIM2, HHATL, HHATL-AS1, HIBCH, HID1, HIF1A, HIGD2A, HINT3, HIPK3, HIRA, HIRIP3, HIST1H3B, HJURP, HK2,
HK2-DT, HLF, HM13, HMGA1, HMGB1, HMGCL, HMGN2, HMGN4, HMMR, HMOX1, HMOX2, HNF1A, HNF4A, HNF4G, HNRNPAB, HNRNPD, HNRNPF, HNRNPH1, HNRNPH3, HNRNPL, HNRNPLL, HNRNPUL1, HPCAL1, HPN, HPS4,
HRH3, HROB, HS1BP3-IT1, HS3ST3B1, HSBP1L1, HSD17B1-AS1, HSD17B11, HSD17B12, HSDL2, HSF1, HSF2, HSF2BP, HSF4, HSP90AB1, HSPA9, HSPD1, HSPE1, HSPE1-MOB4, HTR1A, HTR5A, HUS1, HYCC1, HYCC2, HYKK, ICAM1,
ICE1, ID1, ID2, ID2-AS1, IER3, IER5, IFITM2, IFT172, IFT38, IFT56, IFT80, IGDCC4, IGF2BP3, IGHMBP2, IL17RB, IL5, ILK, ILRUN, ILRUN-AS1, IMMP2L, IMP4, IMPDH2, ING3, INHBE, INKA2,
INO80B, INO80B-WBP1, INO80C, INO80D, INO80E, INPP5B, INPP5K, INSR, INTS1, INTS12, INTS2, INTS4, INTS5, INTS6, INTS6-AS1, IPO11, IPO4, IPO7, IQCB1, IQCH, IQGAP2, IQGAP3, IRAG1-AS1, IRF2, IRF2-DT,
IRF2BP2, IRF9, ISCU, ISG20, IST1, ISY1, ISY1-RAB43, ITFG1, ITGA9-AS1, ITGB2, ITGB3BP, ITPA, ITPR1, ITPR1-DT, JMJD1C, JMJD4, JPT1, JSRP1, KANSL2, KANSL3, KAT5, KAT6A, KATNA1, KBTBD4, KBTBD6
